Tyrosine Metabolism
Mus musculus, SMPDB, Enrichment Map gene sets

Identifier: SMP0000006
Note: members projected from human orthologs

Genes (15):
Comt Aoc1 Tyr Pnmt Got1 Haao Gstz1 Fah Aldh3a1 Dbh Ddc Maoa Mif Hgd Dct
